Pelizaeus-Merzbacher-like disease
Homo sapiens, GenCC gene-disease validity submissions

Identifier: MONDO:0017226

Genes (1):
- MAL (mal, T cell differentiation protein (MAL blood group)): supportive (autosomal recessive, Orphanet) PMID:35217805
